Organism: Homo sapiens
Source: Enrichr library lncHUB lncRNA Co-Expression
Set type: genes whose expression correlates most with the named gene across public RNA-seq samples
Resource: https://amp.pharm.mssm.edu/lnchub/

Genes (100):
SLC52A2, RPS10, PLAGL2, RPS10-NUDT3, CDH17, ELF3, RPS27A, B3GNT3, C2orf15, COX19, LSR, ZNF511, CIMIP2C, PKP2, OVOL2, HOXB9, UCKL1, FOXA2, ADAP1, YDJC, POF1B, PROSER1, YAE1, SACK1E, CBY2,
KRTAP5-1, NOX1, DHX34, SLC29A2, RPIA, UBE2C, RPL39, CDCA7, R3HDML, HNRNPAB, LRP5, DNAAF5, EPHB2, RPL23A, POC1B-GALNT4, PRELID1, ZSWIM1, CDX1, TAF4, ACSL5, FBXL6, VIL1, LLGL2, ERGIC3, CNOT11,
RPS7, CAMKMT, CLDN3, SMIM22, ANO9, WDR77, MISP, EPS8L3, ADCK5, ST14, TRABD2A, EFNA4, DGAT1, KRTCAP3, TIMCC, ABHD11, SRPK1, IHH, MNX1, CAPN15, TJP3, ARHGAP8, CDX2, CAPN10, E2F5,
MUC13, EPCAM, PRR5-ARHGAP8, CASP6, SLC39A4, RNF43, RPS2, ZSCAN16, SPACA4, SAXO5, TAS2R38, ATP10B, BCL2L14, PDSS1, GPR35, RPL29, SPIRE2, GALNT4, PPA1, GRIN2D, LHFPL5, PPIA, SLC26A6, ASCL2, BORA

Gene set: LINC00858
